Organism: Schizosaccharomyces pombe
Source: Gene Ontology annotations
Aspect: biological process
Evidence codes: IBA biological aspect of ancestor

Genes annotated directly: involved in, IBA (4):
apc2, apc5, cut20, cut4

GO term: protein K11-linked ubiquitination
A protein ubiquitination process in which ubiquitin monomers are attached to a protein, and then ubiquitin polymers are formed by linkages between lysine residues at position 11 of the ubiquitin monomers. K11-linked polyubiquitination targets the substrate protein for degradation. The anaphase-promoting complex promotes the degradation of mitotic regulators by assembling K11-linked polyubiquitin chains.
Identifier: GO:0070979
Parent terms: is a protein polyubiquitination
